leukocyte degranulation
Homo sapiens, miEAA, miRPathDB GO Biological process mature

microRNAs (9):
hsa-miR-1296-5p hsa-miR-133a-3p hsa-miR-133b hsa-miR-146a-5p hsa-miR-155-5p hsa-miR-30a-5p hsa-miR-324-3p hsa-miR-34a-5p hsa-miR-451a
